NUP1
Saccharomyces cerevisiae, YeastEnrichr library PPI Hubs BioGRID 2018

Set type: interaction partners of the named gene

Genes (66):
- FXR2
- HEK2 (Hek2p)
- WHI3 (mRNA-binding protein WHI3)
- UBP8 (ubiquitin-specific protease UBP8)
- ENO2 (phosphopyruvate hydratase ENO2)
- RAD53 (serine/threonine/tyrosine protein kinase RAD53)
- MEX67 (Mex67p)
- AVT1 (Avt1p)
- NUP82 (linker nucleoporin NUP82)
- NUP188 (Nup188p)
- NUP145 (nucleocytoplasmic transporter NUP145)
- NMD5 (Nmd5p)
- CRM1 (exportin CRM1)
- KAP122 (Kap122p)
- HOG1 (mitogen-activated protein kinase HOG1)
- KAR2 (Hsp70 family ATPase KAR2)
- SPT7 (SAGA histone acetyltransferase complex subunit SPT7)
- CCT6 (chaperonin-containing T-complex subunit CCT6)
- KAP104 (Kap104p)
- KAP95 (karyopherin beta)
- MMS22 (Mms22p)
- MLP2 (Mlp2p)
- CDC31 (centrin)
- CBC2 (nuclear cap-binding protein subunit CBC2)
- SSB1 (Hsp70 family ATPase SSB1)
- SSB2 (Hsp70 family ATPase SSB2)
- NUP85 (Nup85p)
- NUP116 (FG-nucleoporin NUP116)
- PAB1 (polyadenylate-binding protein)
- FBA1 (fructose-bisphosphate aldolase FBA1)
- PSE1 (importin PSE1)
- SSA1 (Hsp70 family ATPase SSA1)
- RPH1 (Rph1p)
- MTR10 (mRNA transport regulator MTR10)
- NUP157 (Nup157p)
- PUF2 (Puf2p)
- NUP84 (Nup84p)
- NUP2 (nucleoporin NUP2)
- NUP159 (FG-nucleoporin NUP159)
- ARX1 (putative hydrolase)
- PUF3 (mRNA-binding protein PUF3)
- KAP123 (karyopherin KAP123)
- STO1 (Sto1p)
- MSN5 (karyopherin MSN5)
- NUP192 (Nup192p)
- SAC3 (Sac3p)
- ILV5 (ketol-acid reductoisomerase)
- SUS1 (Sus1p)
- CCR4 (CCR4-NOT core exoribonuclease subunit CCR4)
- GPM1 (phosphoglycerate mutase GPM1)
- POM152 (Pom152p)
- MTR2 (Mtr2p)
- DHH1 (DExD/H-box ATP-dependent RNA helicase DHH1)
- NUP120 (Nup120p)
- SRP1 (karyopherin alpha)
- NAB2 (mRNA-binding protein NAB2)
- NUP60 (FG-nucleoporin NUP60)
- SXM1 (Sxm1p)
- NUP170 (Nup170p)
- KAP114 (karyopherin KAP114)
- PGK1 (phosphoglycerate kinase)
- NSP1 (FG-nucleoporin NSP1)
- BUD20 (Bud20p)
- GOLGA2
- MLP1 (Mlp1p)
- PCT1 (choline-phosphate cytidylyltransferase)
